Organism: Canis lupus familiaris
Source: Gene Ontology annotations
Aspect: cellular component
Evidence codes: IBA biological aspect of ancestor; IEA electronic annotation

Genes annotated directly (3):
- CAMSAP2 (calmodulin regulated spectrin associated protein family member 2): located in, IEA
- KIF18B (kinesin family member 18B): located in, IEA
- NAV3 (neuron navigator 3): colocalizes with, IBA; IEA

Further genes annotated to more specific terms (30):
A0A8I3MHE3, A0A8I3MRE1, A0A8I3NPG2, A0A8I3P3I5, ABRAXAS2, ASPM, CAMSAP1, CAMSAP3, CDK5RAP2, CKAP5, CLIP1, CLIP2, CLIP3, CLIP4, DCTN1, GAS2L1, GAS2L2, KIF2C, LOC100682736, LOC102152698, MAPRE1, MAPRE3, MISP, NCKAP5, NCKAP5L,
NUMA1, SLAIN1, SLAIN2, SPAG5, TBCB

GO term: microtubule end
Any end of a microtubule. Microtubule ends differ in that the so-called microtubule plus-end is the one that preferentially grows by polymerization, with respect to the minus-end.
Identifier: GO:1990752
Parent terms: is a cellular anatomical structure; part of microtubule
Child terms with annotated genes: microtubule plus-end (26); microtubule minus-end (6); mitotic spindle astral microtubule end (2)
